GO term: 16S rRNA pseudouridine(516) synthase activity
Species: Pseudomonas aeruginosa PAO1
Database: Gene Ontology annotations
Description: Catalysis of the reaction: uridine(516) in 16S rRNA = pseudouridine(516) in 16S rRNA.
Identifier: GO:0160136
Parent terms: is a rRNA pseudouridine synthase activity
Aspect: molecular function
Evidence codes: IEA electronic annotation

Genes annotated directly (1):
- PA0733 (16S rRNA pseudouridine(516) synthase): enables, IEA
